DNA replication
Homo sapiens, Harmonizome dataset GO Biological Process Annotations 2025

The cellular metabolic process in which a cell duplicates one or more molecules of DNA. DNA replication begins when specific sequences, known as origins of replication, are recognized and bound by initiation proteins, and ends when the original DNA molecule has been completely duplicated and the copies topologically separated. The unit of replication usually corresponds to the genome of the cell, an organelle, or a virus. The template for replication can either be an existing DNA molecule or RNA. (Gene Ontology, GO_0006260)

Link: http://amigo.geneontology.org/amigo/term/GO:0006260
Set type: biological process
Association: gene-biological process associations from curated gene annotations
Measurement: association by literature curation

Genes (74):
RPA4, MCM8, POLD4, WDHD1, BLM, POLD1, POLE, MCM9, FAM111A, MCM5, TWNK, KIN, TOP1, RECQL, GRWD1, POLD3, POLG2, MCM4, DUT, SLC19A1, POLL, CDK1, POLGARF, UPF1, ZPR1,
NAP1L1, RFC4, TICRR, MCM7, PCLAF, DONSON, RFC3, FEN1, NT5M, RECQL4, CHEK1, CDK2, SSBP1, TREX1, CDK2AP1, HELB, SET, POLA1, ORC5, RFC2, BAZ1A, RPA3, POLE3, RBMS1, RFC5,
TOP1MT, FAM111B, ORC3, POLE2, WRN, RECQL5, WRNIP1, MCM6, FYRD1, RNASEH2A, WDR18, POLD2, PTMS, POLR1B, POLE4, CHRAC1, RNASEH1, REV1, MCMBP, POLA2, POLR1A, DNA2, PNKP, SERPINA2
